Organism: Rattus norvegicus
Source: Rat Genome Database, Mammalian Phenotype annotations

Genes whose perturbation gives this phenotype (1):
- Abcb1a (ATP binding cassette subfamily B member 1A): PMID:23569176

Further genes annotated to more specific terms (4):
- Bscl2 (BSCL2 lipid droplet biogenesis associated, seipin)
- Cdkn1b (cyclin-dependent kinase inhibitor 1B)
- Pparg (peroxisome proliferator-activated receptor gamma)
- Glp1r (glucagon-like peptide 1 receptor)

Phenotype: enlarged liver
larger than average size of the liver
Identifier: MP:0000599
Synonyms: hepatomegaly; increased liver size
Parent terms: is a abnormal liver size; is a visceromegaly
Child terms with annotated genes: increased liver weight (4)
